SMAD4 (SMAD family member 4) (part 3 of 6)
Homo sapiens, GTRD 20.06

Method: at least one ChIP-seq meta-cluster of the factor in the promoter, -1000 to +100 bp from the transcription start site

Bound genes, continued:
VCF1 ATP23 ZNF320 LRRC20 PRAG1 AC005224.1 CUEDC1 ENSG00000176124 ENSG00000273217 PRPSAP1 ASB7 CTF1 ENSG00000251516 HVCN1 VEGFA RBPMS ENSG00000243832 ENSG00000232807 GNS CHD5 UBE3D CENPT CYP2U1-AS1 INTS13 APTR
C1RL ATAD3A LOC107984643 AC127024.2 TCAIM DLL1 SHARPIN IL3RA NR1I3 TFIP11-DT STK17A GALNT9 ARB2A LOC101927687 PPARGC1B ZNF616 ENSG00000271215 ENSG00000150526 TJP2 HSPE1-MOB4 P3H2 ENSG00000254456 AP005329.3 MPDZ NCAPH2
ENSG00000274430 MT-TV ZNF143-AS1 LSM14B FAM86EP RAP2B SLC60A2-DT GNAI2 TFF3 PTBP3 ZNF517 RABGGTB BDKRB2 CYBA GNPAT AL355001.2 ARPC5L ARHGAP28 GLYCTK AL360268.1 SPATA4 KIAA2013P1 MRPL34 ENSG00000276089 HINFP
EMP2 DOP1B AKAP12 SPTSSB FOXN3 TNK2 UBR3 ABHD12 CPSF2 CDK4 HDAC5 FIGNL2-DT MRNIP-DT ST3GAL6 UQCC5 INHA GABBR2 C1QL2 AL022315.1 HAUS5-DT SNAP29 RUSF1-DT CCDC66 SEC61G RPS4XP16
AL353581.1 CTSC HOXC13-AS ENSG00000235159 CHP1 SLC38A5 C11orf24 SNAPC5P1 EIF1AX ENSG00000223734 MRFAP1L1 CEP170B LOC105371899 MRPS7 THUMPD3-AS1 LDOC1 TCEA2 MEF2A GRIN3B IPO11 ASPHD1 RIMOC1 STX8 POLD4 FAM186A
CENPF SNORA24B MIR4472-2 DIAPH1 ENSG00000266865 COPS2 ILF3 NF1 METTL4 FAM220A AL008635.1 DUSP26 ENSG00000274798 RNU6-490P GOLGA7 AC104534.1 PRADC1 POPDC3 NPRL3 MRPL52 ENSG00000259595 MAP4K4 KAT6A PGLS-DT PPID
AC068831.6 PCDHGA1 DNAJC27-AS1 PDLIM5 SNORD2 NABP1 TMEM11 ENSG00000259709 C11orf71 SLC34A2 FAF1 ELOA ZNF562 EXOSC1 MPLKIP WTAP MIR759 EHD3 HMGB3P22 AL135999.3 ENSG00000253445 TLX2 ENSG00000251312 CKS1B BHLHE23
LIX1 CBFB POLR2J EPC2 PORCN-DT ENSG00000250309 ENSG00000273179 PPME1 ENSG00000271538 ZNF891 OSBPL11 IL17RA THSD7A TAP1 C11orf96 ALG2 FAM124A NCAPD2P1 DDX17 RSRC1 SYVN1 TMEM33 VAC14 NINJ1 ENSG00000279369
CRYBB2P1 ALDH1B1 FBRS HIBCH RNU6-1317P JADE1 CMC1 PCSK1 LGI4 FILIP1 POR IKZF3 DCLRE1A RGS12 ZNF892 DEGS1 VCPKMT SDHAF1 TRMT2A PXYLP1 ENSG00000283515 TEX38 CTNNAL1 AC016257.1 MLLT3
SNORA16A KAT6B NID2 UBA52 MRPS6 RNU4-2 CES1 AC140118.1 XRN1 CDK5R1 NDUFS6 COX20 UIMC1 C2CD4B TJAP1 FBXL9P SNRNP27 RPA2 ZFAND1 LOC124906379 CDT1 CFLAR LGR6 XRCC1 AC110769.2
RBM12B EIF3A KIAA1586 LRRC8B RNU6-880P MRPL43 NUP98 AC097639.1 RUNDC1 AC018926.2 BLMH LRP11 UHRF2 MANF LRRC74B RPL26P8 METTL22 GRB14 ZNF44 AL390066.1 ENSG00000260443 USP33 GTF3C2-AS2 BAG2 AMER3
SAFB2 TENT4B CCDC149 ENSG00000277502 FUOM HNF4G RBM4B SPATA24 ENSG00000226200 IGKV6D-41 RPS6KA2 LOC105377261 ZMYM4 UBA1 ENSG00000234353 MEA1 SEC11C FURIN ITPK1 LMF2 UBL5 RAB40B UBL4A EZR-AS1 EP400
ARL4D BCKDHA RF02164 RIF1 ENSG00000279021 ZNF25 MORN1 TMEM182 NASP CCDC62 ABHD13 ARL13B SERINC5 SLC43A2 ENSG00000224579 CHAC1 AL109945.1 ENSG00000253553 EXOC2 ENSG00000272269 KLHDC2 CCNO-DT WDFY1 ENSG00000282682 CRIP2
WWC2 RPS15 ST6GALNAC2 ENSG00000266575 ENSG00000255144 CHST9 DNAJC9-AS1 H2BC7 ENSG00000267598 MIEN1 DNAJC16 MCCD1P1 TTC29 FLJ38576 DNMT1 XKR5 CTNND1 MAFA HAPSTR1 NEDD4L ENSG00000279086 MYH9 IFIT5 ARRDC2 MIIP
ATP5PD ENSG00000280262 MAP3K1 SRSF10 ENSG00000233723 CLPX ENSG00000262067 HMGXB3 PCID2 CLGN SNAPC5 SFI1 CLDN14 SOCS3 SPIRE2 LLGL1 GSAP SAMD11 PORCN SNORD114-29 PHOSPHO1 CDKL4 ANLN MSTO1 PKDCC
NPC2 STIL KDM4A LINC03050 COA8 ENSG00000264630 SPRED1 EEF1A1 VN1R13P ENSG00000251118 ENSG00000265818 FGF8 RN7SKP18 ENSG00000227482 KIFBP RPL35A ENSG00000248161 AFAP1 RTN4RL2 ENSG00000269307 ENSG00000261832 C1QTNF1 PRSS22 SLC12A6 EOLA1
CDKN1A MTERF2 NBPF9 ENSG00000224505 CHSY3 NFX1 CAMK2G PTGES2 SLC6A15 ENSG00000263884 NT5M CSMD1 CYSTM1 INTS3 FAM135A CDC25A ZPR1 MED7 ENSG00000283549 CYB5R1 SCG5 RNF24 RND2 DIP2A MIR3142HG
MLH1 LIMS2 TRIR B3GALT2 AP001972.4 ANGEL2 GINM1 ENSG00000237276 ST3GAL1 TMEM100 RRAGC RABL6 MAP7-AS1 ENSG00000228917 MRPS2 WDR77 POLH LRRC46 ENSG00000258111 EAF1 LMNB1 USP46 SMG7 UTP15 OLA1
MIR3912 RBP1 ALG10 COMMD10 IFT81 MEF2C NPY1R CFAP298-TCP10L NAT9 CFAP298 HNRNPA1 AC092720.1 FBP1 MEGF10 AL110292.1 AC074044.1 ADGRL1 FBXL4 ITPKC RNF7 TTC7B GPR180 AC064836.3 NPM3 ENSG00000279362
MARCHF7 CDKN2B IKBKG TMEM263 TIAM1 ACSL3 CREBZF SDK2 ENSG00000253919 ADA2 ATP6V0C PTTG1 BDH1 MYO1C PRMT5-DT RPS18 SIRLNT ANXA9 DUSP7 CDK6 U47924.2 TSFM ARHGEF4 ANKRD36 ENSG00000272916
HACD2 ENSG00000203709 ENSG00000226964 ENSG00000260249 CNIH2 MAP3K15 RNU1-6P LINC03100 ASCC1 KMT5B FHIP1A-DT PPP1R11 RPL15 EXTL3-AS1 AC005332.4 TERT ENSG00000240875 MT-ATP8 BIVM CCDC30 DUS1L AL022157.1 BMS1P4-AGAP5 ENSG00000280734 GPSM1
RN7SL209P PLCB4 PSMA4 MNX1 RSU1 ANKS3 GNB1 HAUS8 ENSG00000239926 AC099313.1 RSPH3 PRRC2C TXNRD1-AS1 PDK4 ENSG00000278922 NDUFB11 ENSG00000272086 AC097716.1 SEC13 ENSG00000272888 RPL7AP60 AURKB AL031274.1 NCK1-DT AP004609.3
B4GALT7 SNORD53 TRIM9 MLLT10 RNF34 LRRC4 WFS1 PRKCI ENSG00000280223 ODAD3 LRIG3-DT DCXR AC078828.1 ZDHHC5 HEY1 AC018861.2 SOCS5 MICAL2 LEPROTL1 GASK1B-AS1 AC004803.1 H2AZ2-DT TFPT RAMP2-AS1 CAND1
ZDHHC15 ENSG00000279609 GALNT10 FNBP4 CNOT7 ATXN2-AS ENSG00000258704 ENSG00000254027 GOPC USF2 AGPAT1 AC021016.3 ENSG00000273784 PCDH7 PSMB3 RTTN SAP30 R3HDML-AS1 R3HDM2 DLG5 SMARCE1 PALB2 LINC00933 DPF2 PHF5A
ENSG00000237892 TBX18 SLC2A9 NUP93-DT LRR1 MAP1S VDAC1 MPPE1 ITK DPY19L1 GDI1 NOM1 ZNF774 RPH3A CGB7 AUTS2 IPO7 ADGRB3 SNAI2 ING2 AC026691.1 H2AZ2 SLC25A35 ENSG00000186448 GADD45A
ENSG00000255835 CFAP58-DT SAR1B FGF11 DHRS7 SNX7 LSM10 SLC6A2 ENSG00000255439 KAT2B RN7SL736P RICTOR RBM27 NEGR1 GTF2H5 TEKT1 ENSG00000274259 MANEA LENG9 SEC14L5 RBM39 TRIM47 FANCL SEMA3A ZNF782
BEST3 RPSAP31 NHEJ1 SUSD1 CLECL1P RPL23 ICE1 AGAP1-IT1 ENSG00000274269 SHFL THEMIS2 AL132801.1 ENSG00000225098 RPS23P3 LITATS1 TMEM256 SMLR1 RORA KITLG SAPCD2 KLC3 SORL1 SIRAL1 ODR4 MLST8
RIMS1 ENSG00000272172 RPL10 ENSG00000213486 ARL2BP BRIX1 MORC2 NME4 JUN SLC25A47 MEGF8 FASTKD5 SEC22B SYTL2 ATP5MC1 HEATR4 ADAM29 RPL35 ZNF530 COA6 MKRN1 HK2-DT SLC37A3 PCIF1 PAQR3
SMIM36 PLEKHG3 TEDC2-AS1 ENSG00000283229 ENSG00000226314 ARV1 GTF2A2 AGO1 RFX7 NAA80 PCDHGB7 SACM1L LMO7-AS1 TGIF2-RAB5IF ENSG00000237107 TRAPPC4 ENSG00000279840 HMX3 PBDC1 ZBTB34 SLC25A37 CYREN AC135048.2 ENSG00000212978 TIMM10B
CYP39A1 TICAM1 TP53I11 ENSG00000238164 GRID2IP C1orf116 WAPL ING5 ELOVL3 ARVCF TRIO AP005131.7 SAC3D1 SIGIRR WFDC3 LIX1L-AS1 MYO5A SNORA3A ABLIM3 ENSG00000225880 AC116025.2 STK32B TMIGD3 LOC124904666 GJB1
MIR569 ZNF385D SHC2 LPP PIBF1 DENND11 RNU4-67P RAC3 SMIM22 TIMM8A CSNK2A3 PLA2G15 SMIM1 FBXO22 ACTB MREG TARS1 SPCS3 PWP1 AMBRA1 LIN7C ASPH MINPP1 EPHA2 ENSG00000259409
ZSCAN2 MYOM1 MOSPD1 ZBED3 CCT8 ENSG00000256248 MAPK3 MTLN CCNT1 ENSG00000235501 ENSG00000254481 AC124312.2 NXPH1 AL592494.2 AGGF1 MTND2P14 CAMKMT MORC3 MACIR TRGV1 ST3GAL4 LOC124906346 CNOT2 AC055716.3 ADCK2
FRS3 SPIRE1 ZNF48 SULT1C2 SASH1 USF1 ZNF85 TESMIN WASHC3 SERPINB8 UROD MAPK6-DT LMTK1 ENSG00000236751 FADS2 ENSG00000200084 FAT4 USPL1 NBEAL1 CYC1 AC125494.1 ANAPC10 TRIM67-AS1 MTF2 ATE1
ENSG00000227497 ENSG00000272523 ZNF613 AC116667.1 MIR100HG QPCTL ACOT7 NOPCHAP1 IFT140 ENSG00000265008 CDKN3 RNU1-38P PTPN9 TCTA TPCN1 FBXL14 GLRX MFGE8 KANK4 VGLL4 ENSG00000215878 ISYNA1 ATG7 SACK1B LSP1P4
SNORD43 ANKRD60 SV2A FNBP1L PA2G4 C17orf75 TBL1X AP000697.1 GALM NR2F1 EPN2-AS1 NDNF KIF1A ATPSCKMT PIK3R4 LINC02128 UBE2G1 LNPK ENSG00000225969 CEP43 SPTBN4 FICD ACSL4 RNU4-1 ZNF397
VWC2L LETM1 MIR212 AP000894.3 PCNP CELF3 SCOC LINC02955 SMIM24 ZNF107 R3HCC1L ENSG00000254952 CSNK1A1 TAB2 TTTY14 PPIF RNA5SP498 ARF3 MT-TH XNDC1N ARMCX5-GPRASP2 EFCAB11 TASOR CNBP LRP2BP
PTPN1 MGAT5 AC012574.1 AC121338.1 PICART1 ENSG00000274760 ATL3 PDIA4 BRSK2 ANK2 RPL17P23 ENSG00000259579 ENSG00000236107 ENSG00000266973 PARD3B PTPN6 AC009133.2 RAB20 SET TMEM127 CCDC127 TOR1B PLD1 AC027601.3 SAMD5
TMEM62 ACSM2A ZNF585B HCN1 MTERF3 MIR4259 ARL8B MCM4 ENSG00000258592 VPS26C KIFC2 PPWD1 ENOSF1 ZNF670-ZNF695 EARS2 ADAMTSL3 ENSG00000282836 PRKD1 AC007663.3 ABHD5 ENSG00000215154 TBXT ALDOC ENSG00000237528 BMPER
ENSG00000249085 ARHGAP42 INSYN1 ARMCX6 AC120024.1 CHD7 RPL22 ECE1 CAMSAP3 NMT2 PHRF1 DHRS2 SARM1 OXR1 ENSG00000229204 INAFM1 P4HB DHCR7-DT CRADD TRMT1 SLC2A11 GULP1 RAD17 VLDLR IQCH-AS1
DCAF13 ENSG00000242686 ZNF792 CLDN23 SLC41A3 VEPH1 MYO9B RNVU1-15 PEX5L ELL3 ENSG00000255400 PSORS1C1 NUDT16L1 AC074050.2 LINC01664 FBXL6 TNNT1 VAMP3 ENSG00000229862 SCAANT1 SLC1A7 RNU6-178P NR2E1 FAAH2 AKAP3
HOXB8 KLK11 AC134349.1 SUPT5H THY1 FAM178B LOC101929698 ORMDL1 NDUFB3 KCTD11 ENSG00000229590 B3GALT5-AS1 DUSP11 CMTM3 PAPSS1 GORASP2 TRIP10 PNKP ZNF277 AL844908.2 CCDC47 AC069287.2 NONO AC026401.1 TNRC6B
MICOS10-DT POGLUT2 SAMD14 RHOT1 ENSG00000229291 SNHG20 ICAM1 ENSG00000251322 Z99916.1 DYNC1I2 AC015849.2 HIRA ENSG00000258404 ENSG00000188223 ABCA9 MAP3K8 HIP1R PFAS ZNF444 AC124861.1 SERINC3 RNA5SP207 ENSG00000267699 PARN PMF1
ZBTB20 ZPBP VMA21 IMPACT TSPAN1 SNORD95 EVI5 ENSG00000254929 GRIN1 ENSG00000281620 MGME1 ZNF655 ZNF414 ICMT ENSG00000272721 DYNLT3 DMTN LRRK1 GGA1 UBTD1 METTL18 SSU72-AS1 RSPH1-DT CXCL2 ENSG00000280040
ZNF43 TENT5C-DT C10orf95-AS1 PATL2 RTN4RL1 USE1 AC015802.4 CRAT ABHD14A LRRIQ3 TRAV5 SLC2A4RG PIK3CD MYADM AC064801.1 HMGN3 PIK3R5 ARHGEF28 BMP2 ENSG00000254732 ENSG00000234043 METTL27 CCDC28B CDK5RAP2 PHF7
ENSG00000260678 FAM76A ENSG00000282278 CD59 RCL1 CFAP92 CACNB1 PPP1R21 FAM171A2 LINC00261 C2CD4A SHTN1 DHRS4L1 RN7SL832P RRM2B ANKS1A DARS1 LINC01275 SOAT2 HSPA13 IGLV7-43 PAQR9 AL138895.1 LINC02028 KDM4B
FLT1 TNIP2 ENSG00000277112 FBXO10 SRARP APBB3 CNTRL SCAI GPSM3 AL596087.3 UPRT PASD1 HERC5 BCAT2 OSTC SCARNA16 GNPNAT1 HSPG2 SNORD12B ENSG00000258734 ZNF440 C19orf53 ITGAE BACE1 ENSG00000239763
ENSG00000272146 HAP1 WNK3 AL021878.2 AL034376.2 ENSG00000262587 TTBK2 ATRAID NPHP1 MMACHC ENSG00000261295 FA2H TCOF1 USP11 ENSG00000277427 RXRB MRNIP RNU7-27P ZNF710 MOB1A FHOD3 KRTAP5-AS1 PYURF RASD1 PLA2G1B
ENSG00000223653 CPB2 SYN1 SLC4A1AP LOC100507053 HMGB1 SLC71A2 LINC02615 LINC00112 NPTX1 CDR2-DT SLC25A11 BEND7 AC099542.1 TMEM245 ENSG00000253666 HRG ATP5F1A GBA1 CITED1 HDLBP UQCRC1 ZNF529-AS1 DHX15 ALPK1
STAG2 MAPK1 AF129408.1 STIM1 ENSG00000241146 MBD6 ENSG00000218363 AC005225.2 MSRB2 GPAA1 ZCCHC4 ENSG00000238045 TATDN2 CEPT1 HS2ST1 ASTE1 FXYD1 ZFP69 ENSG00000250299 TSPAN14 ENSG00000260927 RFC3 HCN3 UXS1 LRRC27
AF121898.1 SLC25A24 ENSG00000248227 CFAP418 CDK2AP1 TCHP NAGS COMMD1 DNAH7 AC010654.1 PWWP3A RAB5A Z82244.2 UNG ENSG00000258793 NBPF26 SIMC1 ATG101 RNPEP CHFR ANKRD19P DHX35 COL4A1 AC005920.1 TRIM62
PLXNB3 ENSG00000228288 SNX19 UBE2N AC108488.1 RALGAPB CPEB2-DT ABTB3 ENSG00000270024 CRYZ DCTPP1 RRP36 ZNF468 WDR38 CLIC3 TSLIG3B SEMA6A RNF103-CHMP3 ITGB4 PTPN11 COQ7 ENSG00000273345 ENSG00000224916 SLC38A1 SLX9
DISP3 NXPE3 MAPK13 ZNF619 TXLNA CARNMT1 KRABD2 NOSTRIN TARS2 ZNF449 MTMR4 PAM16 AC093702.1 CBARP MED12L LAMTOR5-AS1 PRKACA AC004817.3 AC068196.1 CCDC180 FGFR3 MRPL2 LINC01767 ENSG00000278880 PAPLN
LINC02897 NEDD1 MAP3K13 SLC22A16 FAM120A GABPB1 AP002478.2 GPLD1 FOXN2 UQCC3 ENSG00000159239 VSIG2 PDIA5 AP003680.1 KCNB1 MADD AC010336.1 MROH6 HCCS-DT PAWR HOXA9 UBE2J2 SELENOH SEC23A MT-TT
AL034548.1 RAB15 RABL2B MIR153-1 ENSG00000233492 LMF1 SLC25A53 DTWD2 ENSG00000236816 TTLL10 GALNT7-DT MMP17 SH3BP2 FAM20B PHLDB1 SPEF1 ENSG00000227702 ENSG00000277782 AC006511.4 ZBTB44-DT ATM WWOX LAMA3 AC108025.1 SGK1
FNDC3B AL358790.1 APOC2 PDCD4 LINC02257 EXT2 ENSG00000236307 NECTIN3 AL033381.1 ENSG00000230240 AOAH SPICE1 CHMP2B MIR6089 CAPN8 SCAF11 CSF1R ENSG00000258655 AC009486.1 TMEM230 LOC105370969 EXOC8 H2BC13 KRTAP5-7 ZNF610
AC008763.1 CLCN2 ENSG00000245526 USP43 CCDC7 ENSG00000273734 LOC100967223 TNFRSF18 AXIN2 CYRIA STEAP2 CEP131 MRPL22 PHIP ENSG00000232663 RFX2 VMA12 PRDM2 NIPBL ANP32A ENSG00000280120 SECTM1 NBPF15 KDM1B ZNF23
C12orf76 ENSG00000174840 CREG1 ESRRB RAB29 ADGRF1 AC245052.1 HAS2 FASN IPO4 NMRAL1 MRPL47 AC018553.2 USP37 E2F6 MIR5588 AKR1C1 HSP90AB1 SPAST AKAP2 AKR1B1 ARHGEF16 ENSG00000223612 MCAM ENSG00000272384
ZDHHC7 NPR3 ELAVL3 LYST NAP1L1 LOC107984851 C2orf78 AADACP1 TPGS1 Y_RNA BATF3 FNTA ADD1 SMAD2 MCM10 CDC42SE1 TPTE2-AS1 ENSG00000256825 GBA2 ENSG00000233780 AL158152.2 PDPR ACBD3 ENSG00000272752 AC008914.1
ZNF787 UGT2B11-AS1 TEX53 ZFP1 AC244453.2 ARL14EP FITM1 CEMIP2 BACC1 KRTAP2-3 UMODL1 NT5C RTN4 SLC13A3 HOXC6 OXLD1 NUP88 TULP4 CRABP2 SPATC1L SERGEF SNHG12 RB1CC1 TTC17 STEAP1
CUL5 ZNF398 SPAG6 MIR6815 AC002384.1 FAXDC2 IGBP1 PDZD9 PUM2 NUP50 LGALS3 MRAP2 TMEM43 NDUFS7 ENSG00000281311 PBLD CACNA1G-AS1 AP001893.3 AVPR1B RTRAF ZNF420 RIOX2 DNASE1 GALNT1 FRG1HP
CCDC88A RTF1 ZNF623 ENSG00000271361 CCND2 CAPZB AC093152.1 TECPR2 AC024267.5 AC090607.5 EIF2D DLX2 TP53RK OTUB2 BMP7 NDUFV2-AS1 SRP68 PPFIA4 MYO7A FO704657.1 ENSG00000280211 TSC1 ENSG00000253819 ENSG00000250770 RPP21
CASP9 POTEF PIWIL4 TMEM186 ENSG00000181222 TIMM13 KCNIP3 TRAPPC1 CENATAC ENSG00000257341 AHCY NEXMIF ENSG00000203497 NCKAP1 AC026202.2 UBE2J1 SH2D6 AL513165.1 NPDC1 ENSG00000256377 MGAT1 POLE2 MEX3D AL118558.3 FRAT1
PTGS2 KCNIP2-AS1 MASTL EEF1E1 NCOA3 CSNK2A2 PRXL2C FRAT2 MFSD2A FAM168A KIFC1 RIOK3 TLK2 SUMO3 EWSR1 TTC31 AC092807.1 IGLVV-66 TPR HAPLN2 SEC24C PART1 IFI30 AC026353.1 AL451085.1
TOLLIP LOC124902453 ENSG00000220412 MED14 GOLGA7B AC023509.3 ENSG00000256591 LOC100287808 CCP110 APOC3 CALR3 MED30 MTOR ZNF800 PPP1R42 LGALS3BP FAM169A AL157888.1 AL354707.1 DRC12 MIR4497 ENSG00000253823 SPOCD1 CYB561D2 AC009163.7
RPL17P32 SULT2A1 PIK3R5-DT DDX19A PAXIP1 KCNN2 EVA1C XPO4 DCLK1 RNU6-501P ENSG00000236017 RPS3 DLGAP4-AS1 TMEM128 SLC68A1 USB1 FDXACB1 KIF18B CCDC18 LINC00667 SUPT4H1 TBCCD1 SRSF1 UBE2Q2P2 DMTF1-AS1
CYB5D2 ENSG00000214826 FAM86HP FAM199X LRP10 ZNF106 PSMA6 LOC105369167 TRIM11 BTBD10 CYP19A1 DOCK3 MIR301B PATL1 ACAD8 PRIMPOL ENSG00000279908 CDC42EP2 RPL23AP85 NSMCE4A RNF180 POLK SCARA3 SNX3 GLUL
MIR210HG LPP-AS2 ENSG00000274740 AC010761.6 ENSG00000234350 LCN15 SLAIN1 ERICH1 AL360268.2 NPC1 ELAVL1 RADIL NELFCD NFIC IGSF23 ENSG00000275198 RNASET2 AARS1 LOC124904242 MIR3190 OGA ENSG00000279048 ENTPD4 ENSG00000276685 CHMP4C
TEX30 ENSG00000178636 MNT HYOU1 RALGDS GRK6 CCNC ENSG00000254553 CTAGE7P MRAP DBNDD2 ECT2 ENSG00000250049 SRGAP3 CHGB LINC00869 TRD-AS1 MIR5585 NR1D2 ENSG00000231196 RAPH1 ENSG00000266501 RWDD3-DT AKAP5 KRT10
SDF4 KIAA0319L TRIM74 CSTB ATP5PB ENSG00000237609 ENSG00000233871 SLC45A4 ENSG00000278144 ENSG00000261522 RNF139 ZNF766 DDX11L5 NOL11 PHKG2 SETDB2 PRKG2-AS1 PBK AL391262.1 GACAT3 RNF10 AAAS LOC124901582 POU6F2 PDXP
FAM149DP MT-CO1 SUSD4 RIPK4 ZNF319 CEP164 LINC02404 MAN2A2 TOMM70 ERCC3 MTHFD2 ITIH2 USP3-AS1 NR1D1 WDR86-AS1 ENSG00000245694 ANKAR LOC101928796 SH3BP5 ENSG00000248587 TPI1 EHMT1 PAPSS2 GCOM1 MIR4522
AP5B1 NKX2-1 ITFG2-AS1 MCRS1 CGNL1 CLN3 MKNK1 HSD17B7P2 AGMAT BCAS2 ADAM9 ARFGEF1-DT GALNT4 SMAD9 ENSG00000260669 MECR PSMD5 KMT5A KCNC3 DSCAML1 ZNF528-AS1 ATP6V0D1 EYA2 SMC4 ACTR6
MIEF1 PTK7 GGCT THNSL2 CDC42 TLN2 ENSG00000229715 NLGN2 LOC105371574 ENSG00000280151 ENSG00000239969 NMUR1 FNBP1 MAST1 RHPN1-AS1 CEP19 PIK3CB TNPO2 NOCT ENSG00000253653 ENSG00000279883 DAD1 AC106789.1 HINT2 QTMAN
YLPM1 LCEP1 ENSG00000259349 SCMH1 PPIB RPL12 ZNHIT1 STMP1 NUDT7 ARHGEF2 PRKRIP1 ENSG00000254348 ZNF316 MIR1915 AL050320.1 CD248 AC099343.2 FAM131B RNU6-316P LINC00410 PLAGL1 AC004839.2 ENSG00000243243 ILK ENSG00000258101
ENSG00000140650 ADAM19 C22orf39 ERF LOC124909425 AL359878.1 AC006483.2 SLC10A4 ZNF649 H4C13 PIK3IP1 TBC1D4 SDK1 TGS1 ANG AP003419.3 POLE ENSG00000224093 CDK5RAP1 CCNL1 YTHDF1 RPL13A GRAMD1A GYG2 SCN4A
MIS18A IQANK1 PPTC7 ENSG00000230866 ENSG00000184012 CHST8 BBOF1 ENSG00000225205 DSP-AS1 ANAPC15 SYTL1 SUPT20H CCDC171 AQP6 ENSG00000227398 NPHP4 WDR43 ENSG00000264772 FCRL4 MTFMT HELQ SEPTIN7P9 CARHSP1 ENSG00000228146 TZMP1
ZNF652 CPLX1 ELOVL5 ATP5MGP3 UBR5 ZCCHC24 CYP2J2 ENSG00000224441 APAF1 AC005632.3 ZNF415 RPL22P19 SMAD5 SNORA57 CA2 FAM216A ENSG00000279663 GTF2IP4 CCDC42 ARL5A MPV17 AL445685.1 DOCK4 SP6 REG4
CD68 ENSG00000256950 RPL21P25 PIANP SYNE2 NRP2 MAPK8 MIR7845 FBLL1 ENSG00000242850 TOR1AIP1 BAHCC1 TOP2A TOB1-AS1 CNST LINC02971 TRMT1L SNHG11 RNU1-134P LINS1 AL353708.1 AGAP3 GK AC022098.4 EIF3F
ABHD6 UBE2Q2 CHTF18 TMEM45B HRCT1 RN7SL388P C12orf43 RHBG CORO1C BMF DGKA ETV6 CDC42SE2 RPS10-NUDT3 TRMT5 WDR11-DT CREB3L3 ATP1A1 RAB2B ANAPC7 AC108136.1 WNT10A AC018730.1 LYPD1 THNSL1
AL049597.2 MAP2K3 MTCO1P35 PRKDC ZNF747 ZNF543 ENSG00000227110 ICAM2 PTPRN2 AL132712.1 INTS9 ARHGAP29 LINC01605 ALG1L9P LOC102723305 RARA LSM14A ENSG00000203546 ENSG00000259132 PCHILR E2F2 RASL11A ZNF569 AURKA GPR61
ADAMTSL5 PPP1R8 ADAT3 PARP10 SEC24B-AS1 UBN1 SLC16A6 MUC1 PDIA3 FAM241A RBSN ENSG00000213228 ENSG00000227028 C20orf96 ELP3 OTUD1 GCFC2 ENSG00000228043 ENSG00000272273 CACUL1 SAMD8 ZNF84-DT GET4 LOC105375070 HYAL4
MAN2C1 RLIG1 PRTG TMEM255A CCDC177 ACTR1B RCOR1 ENSG00000255432 AC007952.4 CFL2 ZNF296 AC007347.1 DNPEP SCARA5 ENSG00000229088 ENSG00000279114 HOOK1 AC079305.3 ERMAP ENSG00000272677 RDH12 EIF6 SELL NECAB2 AL355303.1
ENTPD3-AS1 CD36 PEX5 DNAH2 ERLN TALDO1 LDHB CFAP210 OR4R3P TRPV4 WWTR1-AS1 ANKRD52 PGP CFAP90 LOC102723834 ENSG00000261348 SAMD13 THOC6 AK4 NUB1 USP53 ENSG00000256385 INO80C ENSG00000264458 ENSG00000230121
CAPRIN2 VKORC1 SRP14 AC027449.1 STK11 ETNK2 CCDC144CP ENPP7 PDXK TET3 SLC6A13 CLSPN ENSG00000280160 TUBB4B CPSF3 ALDH3A1 ENSG00000224086 MEGF9 KLHL27 COG3 ITGA7 ENSG00000227543 AC105137.2 AC128709.3 HP
DAZAP1 ENSG00000265907 ENSG00000253227 VPS37B LRRC71 LOC124907890 MIR5708 MRPL17 ENSG00000178631 ENSG00000258465 ENSG00000266101 VTI1A FPR1 ZNF772 JKAMP ESD AC138932.2 GFM2 IPO5 VPS54 GFM1 ENSG00000257327 PELP1 TWF2 ESRRA
ENSG00000253186 KCNJ3 ZNF471 RNF19B ENSG00000267385 SRPK2 ENSG00000231747 CPNE4 RPL31P38 NOS1AP ENSG00000183308 AC007991.3 DNM1 ENSG00000236333 AHRR TENT2 PLPPR1 SSC4D RAD51C MYL12-AS1 PLEKHM1 MIR194-2HG TENM3 PRICKLE2 ALG10B
ZCCHC9 JAK1 LINC01285 DHTKD1 CDCA2 DNAJB9 RUFY4 CHMP4B MIR5707 CCR2 LOC124907725 ENSG00000235991 ENSG00000276116 STK4 AC019131.1 ZDHHC8BP CHIT1 LOC124900217 ENSG00000228432 SLIRP-OT1 RO60 BUD31P1 RBM14-RBM4 TRIM28 FAM219A
GNAS PPP1R3A ENSG00000245910 PSMC2 RNF144A SPEN MYO3B-AS1 MFSD8 IL17RB AASDHPPT CD58 CNIH3 CCL15 SRP72P2 RNU5E-6P KCNJ5 LOC105374308 TMEM167A DOCK7-DT EXTL1 CDC6 GATA4 ENSG00000229407 LOC729732 RFC4
MTX2 LAP3 ENSG00000267778 SYN3 ENSG00000267750 LOC102724159 CSE1L-DT NKX6-3 PDXDC2P ALDH18A1 TTC6 PRKCG ST6GALNAC4 ENSG00000234614 ENSG00000273269 LOC107986277 AC025442.1 POGLUT1 APOBEC3D SLC2A14 ADPRH ENSG00000248996 TM2D2 VHL CAPN12
TOMM22 ENSG00000218617 MIR2113HG RECQL4 ENSG00000261717 EPS8L2 BMP8A MVB12B LZTS3 ENSG00000225506 STT3A MIR3153 ENSG00000268186 STPG1 GIT2 C7orf25 ENSG00000259899 MED28 ENSG00000272679 CNBD2 LINC02983 DRG1P2 ZNF813 ENSG00000272741 ENSG00000064489
IFT57 ABCC4 DNM3 TNKS2 GPR137 OR1H1P DRC2 BLTP3B-DT CCDC63 OPHN1 CEP250 AC019197.1 ENSG00000269403 RPL28 ENSG00000215447 SF3A1 IFNAR2-IL10RB ENSG00000205794 SMC3 MMS22L ENSG00000255136 LINC00881 CNPY4 NKX2-6 SPNS2
PRSS8 KIF16B INSM1 BTBD7 C6orf120 MTHFD1 EXOSC6 ENSG00000252284 UQCRC2 RAD1 MAGOHB APPBP2 PRSS48 COX7A2L CNTFR ZC3HC1 ENSG00000259786 MACROD2 AKAP1 SPA17 ZNF75A LEMD3 FOXA2 ZNF175 UBALD2
TRPC1 ENSG00000257155 FXN ENC1 ENSG00000268061 LOC105370532 CARMIL2P1 RAB5B AP003396.3 F12 ATRNL1 PARM1 F11 NPTXR PAQR6 CHMP1B MIR3131 MSANTD4 ERFE FLVCR1 FMC1 UQCC2 CCDC126 PAXIP1-DT ADHFE1
MPP1 ENSG00000283245 KPNA5 HSD17B11 AL139286.2 GPBP1L1 FERRY3 BAK1 PLAC8 SCAF1 SVBP LOC100506474 FBXL20 RPS21 RPS21-DT MARK1 EIF3J IL6ST RND3 AL138831.2 Telomerase-vert PLEKHA1 GPATCH3 IFT74 ITGB1
LSM3 LINC02991 PPFIBP2 BLOC1S5 ATP1B3 PROSER2 ENSG00000279799 STYX AC012366.1 RSAD1 NDUFB2 UBR2 SLC27A3 ENTPD2 INPP5D SNORA73A MXRA8 RNU6-821P PAK6-AS1 ENSG00000280357 DROSHA ENSG00000239783 AC003991.1 ARPP19 MIR548H2
LBX2-AS1 KXD1 ZNRF1 TSLIG2 MIR124-3 HSPBAP1P1 PRIMA1 AC015522.1 SH3BGR H3P32 LINC02421 IFT38 GRHL3 FAM86C1P LOC105371083 LINC01227 PDE4D NAALADL2 BIRC6 NSDHL ENTPD1-AS1 MARCKS TUBE1 ENSG00000236646 OLR1
DLST RCC1 AC022007.1 ENSG00000271849 ADCK1 ARL6 RNY4P10 ENSG00000230695 ENSG00000238085 TTC14 MAGI3 PLSCR5 SCNN1D LINC02870 LOC105375781 ESAM ENSG00000229497 RPL17 ENSG00000234784 AC011468.5 PSPC1 GNG12-AS1 CHRNB1 BRK1 RRP1B
ABHD3 ENSG00000258072 TIMM29 RIPOR1 LYN CIMIP5 LRRC47 UNKL SPON2 PSMA2 PDXP-DT SOCS1 ZNF426 CXXC4-AS1 SLC50A1 AC106738.1 DNAJB11 CDC26 TRIM25 MIR4500HG LINC02363 TRAV8-6 BLOC1S4 ENSG00000234494 UAP1
CYFIP1 NACC1 AGR2 ENSG00000270136 KATNIP EHF AC084125.1 ISCA2 RGS10 MIR3659HG ZNF232 CDHR4 AL161640.1 ALG1 FOXK2 FDX2 ENSG00000272259 MRPS35 ZMAT4 B4GALT4 CDYL2 ENSG00000272896 C9orf72 YAE1-DT AL121761.1
HNRNPH2 CXorf58 CEP170 NAA40 RESF1 CMTR2 EXOSC8 ENSG00000269968 AC103809.1 DRD3 C6orf136 TTC27 NATD1 AC103724.3 CNTN2 PRAF2 AL021408.1 ZNF561-AS1 DOCK6 SHMT1 FGD5-AS1 AC109597.2 LINC01291 AL589990.1 RBP5
CROCCP2 OAZ3 HSD17B12 ALKBH6 MEI1 RNFT1 DDX11-AS1 COL25A1 ENSG00000249623 CACNG2 ENSG00000158747 BID CENPE SPATA33 BAIAP2L1 EMC7 CPLX2 ZCCHC10 UEVLD CNPPD1 HIKESHI LTBP3 NOS3 PRPSAP2 FBLN1
SLC6A9 SREBF2 NKILA AGTR1 AMDHD1 RPS2P39 LAD1 ANTXR2 RNU6-564P MINCR SEMA3B LINC00629 ANGPTL2 HMGN1P12 C2CD4D ENSG00000196741 DNAJC14 SLC9B2 MARK2 ETNK1 PAG1 STX10 CISD1 SCARNA6 SBF2-AS1
HNF1A-AS1 ENSG00000250762 SETD6 BCOR DAB2 AC006504.7 BMAL1 PDHB TMEM132B MRS2P1 NAPB LOC124906712 AC015871.4 PRR12 DIP2B ENSG00000186854 VPS52 ITPR1 GPR176-DT ASL RORC DHRS13 CDK17 SARDH ARL11
WNT9A MRPS11 TRIM52 ZNF271P ELAVL2 POPDC1-AS1 MED24 GPR19 ENSG00000225076 MTHFS ZNF337-AS1 LINC00929 SEC23A-AS1 MIR4768 PGPEP1 MED19 MRO SH3D19 ARAP3 DGKZ ATG5 CWC25 SPAG8 PSMD14 FAM3B
AATBC ENSG00000233255 ULBP1 PPCS C2orf42 RAD51D ARMC2 LINC01089 ENSG00000184414 ENSG00000283352 CPSF6 AL360012.1 ENSG00000262141 RAB24 PLOD3 VPS36 PLEKHD1 PRRX2-AS1 OTUD5 MED26 RERG PPIP5K2 AC006116.9 PCYOX1L NHP2
MIXL1 MRPL27 ENSG00000229143 RPL12P3 ABCA5 PTPRU TMEM201 IL33R AC090527.3 ADAM33 PLEKHA8 CLCN3 SNX16 MB21D2 ENSG00000280331 CLK3 KCNA7 DAO LOC105372430 STK11IP RPL32P27 ZFP36L1 ENSG00000275437 LINC02159 OS9
IFT43 ENSG00000255663 DYNLT1 FCRLA UBQLN1-AS1 STX7 PALD1 PLOD2 NPHS1 SPATA12 EVA1B MID1IP1 EBPL TRIM26 LOX ZNF28 MIR1225 FAM222B ENSG00000283155 PAK5 LTAP1 DERL2 RNF213 ENSG00000232202 MROCKI
ARPP21 EFCAB10 ADM ZFAND2A-DT FBXL19 UTS2B ENSG00000226664 PLCE1-AS2 PTGDS SOCS6 ZNF140 AC012313.9 BRCC3 LINC01511 LINC01635 CACNB2 ABCA7 EPN1 PCTP ENSG00000270316 SYNJ2BP ENSG00000206828 CPLANE2 CLDN4 ZNF668
COMMD5 DYNC2H1 PEAK1 KRAS AP3S2 POLD2 MHENCR FAM120AOS ENSG00000167774 RNU1-155P EPC1-AS1 MMP25 RAPGEF2 ABI2 OIP5 MT-TP RAB27A TVP23A TATDN3 AC078880.1 FNTB CKB SERPINF1 ENSG00000259066 PISD
HDAC2 DRC3 GRID1-AS2 BPHL ENSG00000250341 ENSG00000261864 ZSCAN16-AS1 MIR4795 ROCK1P1 ENSA NEK9 LRRC41 LRRC78P KIF15 JAKMIP1-DT RNPS1 ENSG00000265257 RPL23AP82 H2AX PTRH2 ARL6IP1 IQGAP1 PACSIN3 GTF2IP12 ENSG00000239985
SUCLG1 RNF14 CCDC57 HMGB2 ACSM3 WDR48 FAM13A IGHV1-3 AC100778.3 COL13A1 JUNB RPL27A BCL11A TMEM88 MOCOS CDV3 NEURL2 HAUS2 GAPDH USP12 ZFAND6 AC010336.2 ENSG00000279613 ZMAT1 LOC158434
HOXB5 RETREG2 AC242426.3 P3H1 RWDD4 PCDH17 IMPA2 ADAMTS7 BNIP3L BDP1 LOC100996437 ZNF335 KCMF1 RIC8A CXXC1 EDA FBXL2 LINC00857 SLC44A4 TMEM64 GALNT13 GOLGA5 ENSG00000248235 SPACA9 AL139424.1
HAUS4 TBX10 ADIPOR2 RIPK2 GEMIN7 INO80 PRKD3-DT ASTL HTRA2 ARHGEF37 NPAS1 CAMK2D PFDN5 GK5 C3 ATF2 MRPL30 SYMPK RPTOR AC025262.1 CCNI SERTAD1 GAB1 ENSG00000272869 SIPA1L1
ZNF155 RPL7L1 ZNF608 ENSG00000257433 U7 PLAU DDIT4-AS1 ATXN2L SPRY2 SNAI1 AC084871.1 MIR924HG TEN1 TMCO6 ZNF432 MRRF PSMD1 TRIM32 TANC1 TRMT6 LTK SLC38A4-AS1 TMSB4X GNAZ CYP4F12
ENSG00000247324 LINC01970 SLC49A3 AC010719.1 DDX39B LRP3 MTCP1 AC087239.1 AC108868.2 PRPF3 RNU5A-1 PAH GOLGA7B-DT DDX11 RAB3GAP1 AC135166.1 PLBD1-AS1 TBX1 MIR3188 PEX11A EXOC6 TPRN ENSG00000270578 WNT9B KLF13
